# positive regulation of phospholipid translocation

Organism: Macaca mulatta
Source: Gene Ontology annotations
Aspect: biological process
Evidence codes: IEA electronic annotation

Any process that increases the frequency, rate or extent of the translocation, or flipping, of phospholipid molecules from one monolayer of a membrane bilayer to the opposite monolayer.

Genes annotated directly (3):
- ATP8A2 (ATPase phospholipid transporting 8A2): involved in, IEA
- ABCB4 (ATP binding cassette subfamily B member 4): involved in, IEA
- CDC50A (cell division cycle 50 P4-ATPase accessory subunit A): involved in, IEA

Further genes annotated to more specific terms (1):
FASLG

Identifier: GO:0061092
Parent terms: is a positive regulation of cellular component organization; is a regulation of phospholipid translocation; is a positive regulation of phospholipid transport
Regulates: positively regulates phospholipid translocation
Child terms with annotated genes: positive regulation of phosphatidylserine exposure on apoptotic cell surface (1)
